CDK16
Homo sapiens, miEAA, NPInter precursor

microRNAs (3):
hsa-mir-196a-2, hsa-mir-216b, hsa-mir-222
